Ectopseudomonas mendocina: curated Gene Ontology annotations
Source: UniProt-GOA
Evidence codes: EXP inferred from experiment

ferredoxin-NAD+ reductase activity (molecular function, GO:0008860)
- tmoF (Toluene-4-monooxygenase system, ferredoxin--NAD(+) reductase component): enables, EXP PMID:17964805

toluene 4-monooxygenase activity (molecular function, GO:0018638)
- tmoB (Toluene-4-monooxygenase system, hydroxylase component subunit gamma): enables, EXP PMID:15240250; enables, EXP PMID:19705873; enables, EXP PMID:19290655
- tmoA (Toluene-4-monooxygenase system, hydroxylase component subunit alpha): enables, EXP PMID:15240250; enables, EXP PMID:19290655; enables, EXP PMID:19705873
- tmoE (Toluene-4-monooxygenase system, hydroxylase component subunit beta): enables, EXP PMID:15240250; enables, EXP PMID:19705873; enables, EXP PMID:19290655
